fin development
Danio rerio, ZFIN single-gene phenotypes, by affected structure or process

The process whose specific outcome is the progression of a fin over time, from its formation to the mature structure.

Identifier: GO:0033333
Parent terms: is a appendage development
Child terms with annotated genes: fin morphogenesis (33); medial fin development (16); pectoral fin development (38); pelvic fin development (1)
Aspect: biological process

Genes whose perturbation gives this phenotype (9):
- irx1a (iroquois homeobox 1a): (disrupted) WT + MO1-irx1a ZDB-PUB-041022-7
- kcnk5b (potassium two pore domain channel subfamily K member 5b): (process quality) kcnk5b<dt30mh/+> ZDB-PUB-140321-22; (process quality) kcnk5b<ty86d/+> ZDB-PUB-140321-22
- lef1 (lymphoid enhancer binding factor 1): (decreased process quality) lef1<u767/u767> ZDB-PUB-111007-2
- dstyk (dual serine/threonine and tyrosine protein kinase): (disrupted) AB/TU + MO1-dstyk ZDB-PUB-130729-8
- esco2 (establishment of sister chromatid cohesion N-acetyltransferase 2): (process quality) esco2<hi2865Tg/hi2865Tg> ZDB-PUB-150606-7
- smarca4a (SWI/SNF related BAF chromatin remodeling complex subunit ATPase 4a): (disrupted) WT + MO2-smarca4a ZDB-PUB-030527-14; (disrupted) smarca4a<a8/a8> (AB) ZDB-PUB-030527-14; (disrupted) WT + MO1-smarca4a ZDB-PUB-030527-14
- mpzl2b (myelin protein zero-like 2b): (process quality) WT + CRISPR2-mpzl2b + CRISPR3-mpzl2b + CRISPR4-mpzl2b + CRISPR5-mpzl2b ZDB-PUB-220519-10
- lama5 (laminin subunit alpha 5): (process quality) WT + CRISPR1-lama5 + CRISPR2-lama5 + CRISPR3-lama5 + CRISPR4-lama5 ZDB-PUB-220519-10
- vav2 (vav guanine nucleotide exchange factor 2): (disrupted) vav2<ty127/+> ZDB-PUB-970108-4

Further genes annotated to more specific terms (53):
pax1b frem1a osr2 fbn3 pi4k2b wnt2ba frem2a masp1 bbs1 pdlim7 apc evx1 chd2 hoxa13b itga3b fras1 hoxa13a tbx5b mir27a rnf2 rpz smoc1 col22a1 furina crbn
tbx4 zmat2 akt2 camk2b2 osr1 frem2b shox cul4a fgf24 pi4kaa arl6ip1 med14 hand2 aldh1a2 dhrs9 fibinb fgf16 hmcn1 bbs7 smyd2a grip2a pomt1 tbx5a rerea si:ch211-185a18.2
ext2 cdh2 cyp26a1
